chr1 57721688 57750842
Sus scrofa, miEAA, miRBase Cluster precursor

microRNAs (2):
- ssc-mir-30a
- ssc-mir-30c-2
